Gene set: aripiprazole
Species: Homo sapiens
Database: Harmonizome dataset GeneRIF Biological Term Annotations
Description: A quinolone that has formula C23H27Cl2N3O2. (Chemical Entities of Biological Interest Ontology, CHEBI_31236)
Set type: biological term
Association: gene-biological term associations from literature-supported statements describing functions of genes
Measurement: association by literature curation

Genes (9):
- CYP3A4 (cytochrome P450 family 3 subfamily A member 4)
- HTR2A (5-hydroxytryptamine receptor 2A)
- DRD3 (dopamine receptor D3)
- CYP2D6 (cytochrome P450 family 2 subfamily D member 6 (gene/pseudogene))
- MTHFR (methylenetetrahydrofolate reductase)
- HTR1A (5-hydroxytryptamine receptor 1A)
- DRD2 (dopamine receptor D2)
- ADRA2A (adrenoceptor alpha 2A)
- ANKK1 (ankyrin repeat and kinase domain containing 1)
